Organism: Bos taurus
Source: Gene Ontology annotations
Aspect: cellular component
Evidence codes: IEA electronic annotation

Genes annotated directly (2):
- VPS16 (VPS16 core subunit of CORVET and HOPS complexes): part of, IEA
- VPS11 (VPS11 core subunit of CORVET and HOPS complexes): part of, IEA

Further genes annotated to more specific terms (57):
- AKTIP (AKT interacting protein)
- COG1 (component of oligomeric golgi complex 1)
- COG2 (component of oligomeric golgi complex 2)
- COG3 (component of oligomeric golgi complex 3)
- COG4 (component of oligomeric golgi complex 4)
- COG5 (component of oligomeric golgi complex 5)
- COG6 (component of oligomeric golgi complex 6)
- COG7 (component of oligomeric golgi complex 7)
- COG8 (component of oligomeric golgi complex 8)
- EIPR1 (EARP complex and GARP complex interacting protein 1)
- EXOC1 (exocyst complex component 1)
- EXOC2 (exocyst complex component 2)
- EXOC3 (exocyst complex component 3)
- EXOC3L1 (exocyst complex component 3 like 1)
- EXOC3L2 (exocyst complex component 3 like 2)
- EXOC3L4 (exocyst complex component 3 like 4)
- EXOC4 (exocyst complex component 4)
- EXOC5 (exocyst complex component 5)
- EXOC6 (exocyst complex component 6)
- EXOC6B (exocyst complex component 6B)
- EXOC7 (exocyst complex component 7)
- EXOC8 (exocyst complex component 8)
- HOOK1
- HOOK2
- LOC112443175 (tumor necrosis factor alpha-induced protein 2)
- MYRIP (myosin VIIA and Rab interacting protein)
- NBAS
- RINT1 (RAD50 interactor 1)
- SH3BP1 (SH3 domain binding protein 1)
- STX17 (syntaxin 17)
- TGFBRAP1 (transforming growth factor beta receptor associated protein 1)
- TMEM115 (transmembrane protein 115)
- TNFAIP2 (TNF alpha induced protein 2)
- TRAPPC1 (trafficking protein particle complex subunit 1)
- TRAPPC10 (trafficking protein particle complex subunit 10)
- TRAPPC11 (trafficking protein particle complex subunit 11)
- TRAPPC13 (trafficking protein particle complex subunit 13)
- TRAPPC14 (trafficking protein particle complex subunit 14)
- TRAPPC2 (trafficking protein particle complex subunit 2)
- TRAPPC2L (trafficking protein particle complex subunit 2L)
- TRAPPC3 (trafficking protein particle complex subunit 3)
- TRAPPC3L (trafficking protein particle complex subunit 3L)
- TRAPPC4 (trafficking protein particle complex subunit 4)
- TRAPPC5 (trafficking protein particle complex subunit 5)
- TRAPPC6A (trafficking protein particle complex subunit 6A)
- TRAPPC6B (trafficking protein particle complex subunit 6B)
- TRAPPC8 (trafficking protein particle complex subunit 8)
- TRAPPC9 (trafficking protein particle complex subunit 9)
- VPS33A (VPS33A core subunit of CORVET and HOPS complexes)
- VPS33B (VPS33B late endosome and lysosome associated)
- VPS41 (VPS41 subunit of HOPS complex)
- VPS51 (VPS51 subunit of GARP complex)
- VPS52 (VPS52 subunit of GARP complex)
- VPS53 (VPS53 subunit of GARP complex)
- VPS54 (VPS54 subunit of GARP complex)
- VPS8 (VPS8 subunit of CORVET complex)
- ZW10 (zw10 kinetochore protein)

GO term: vesicle tethering complex
Any protein complex that plays a role in vesicle tethering.
Identifier: GO:0099023
Parent terms: is a protein-containing complex
Child terms with annotated genes: exocyst (16); GARP complex (5); COG complex (9); TRAPP complex (15); HOPS complex (9); CORVET complex (6); Dsl1/NZR complex (3)
